negative regulation of double-strand break repair via homologous recombination
Homo sapiens, miEAA, miRPathDB GO Biological process mature

microRNAs (4):
hsa-miR-214-3p, hsa-miR-320c, hsa-miR-361-5p, hsa-miR-9-3p
